Misc_168, allen brain
Homo sapiens, Human Reference Atlas ASCT+B tables

Located in: cerebral cortex
Organ: allen brain
References: Siletti, Kimberly et al. 2022. "Transcriptomic diversity of cell types across the adult human brain." bioRxiv. https://doi.org/10.1101/2022.10.12.511898; https://doi.org/10.1101/2022.10.12.511898

Gene markers (2):
DCN, SCHLAP1
